Organism: Aspergillus nidulans FGSC A4
Source: Gene Ontology annotations
Aspect: molecular function
Evidence codes: IEA electronic annotation

Genes annotated directly (3):
- ANIA_04349 (dDENN domain protein): enables, IEA
- ANIA_10999 (uncharacterized protein): enables, IEA
- pkcA (protein kinase C pkcA): enables, IEA

GO term: diacylglycerol binding
Binding to a diacylglycerol, a diester of glycerol and two fatty acids.
Identifier: GO:0019992
Parent terms: is a lipid binding
